Organism: Homo sapiens
Source: TargetScan Human 7.2
Method: predicted from conserved seed matches in 3' UTRs; 8mer sites are usually the strongest, then 7mer-m8 and 7mer-A1

Predicted targets whose best site is 7mer-a1 (569):
CGGBP1, RND3, HES1, ELAVL4, TP53INP1, LDB3, EP300, CORO1C, ZDHHC5, PLCG1, SEMA5A, WDR47, KIAA1217, MYB, FAM78A, MYO9A, PFN1, METTL8, SEZ6L2, ZNF189, RSU1, SIK1, WASF2, HECW2, C1orf198,
PHYHIPL, DYRK2, SCN1A, CHMP1A, MFAP3, GPC1, CDC37, UBE2L3, MAGEL2, RWDD4, MINDY3, PLEKHA7, FXR1, ST3GAL2, PACS2, PAFAH1B1, SIK2, TRIM66, PPP1R12A, WHAMM, FAM43A, ZNF532, TNFAIP8, RNF208, SLC43A2,
CNNM2, FAM8A1, CBLN4, SAP30L, UQCC6, SLC25A51, SCN3A, PRC1, ACER2, BOD1L1, THBS2, MYO1D, RAB6B, RHOQ, S100PBP, TSPAN4, HIF1AN, MYADM, CDC42BPA, ADAT2, ARRDC3, C2orf69, EFNA5, FAM167A, DAAM1,
BCAT2, SLC39A13, B3GALT1, TRMT1L, GPR85, PLEKHA8, ZBTB6, BACH2, TUBD1, KCNK10, HAS2, ASB6, SH3GLB2, SLC35C1, PC, RNF130, CCND2, CELF6, PDE4D, RAB21, MED12L, EML5, ADGRL2, PCARE, FGF14,
PAQR5, ADRA2C, STAG1, TMEM127, HSBP1, DSCAM, EI24, RAB2A, ARHGEF3, TAF4, ANXA11, SINHCAF, CTDSP2, PHLDB1, ELAPOR1, TMEM115, PTAR1, DYNC1LI2, ZCCHC14, RCAN3, ZNF280B, ZBTB37, ADAM22, QKI, RCC2,
PTPN4, AGO1, PRKAA2, SLC35G1, SC5D, MYO19, SH3RF2, PCSK5, PCMTD1, SIRAL2, CACNA1B, SLC25A16, HOXA10-HOXA9, DENND6A, BNC2, PPP1R13L, N4BP1, USP5, SMAD1, RASA1, AC012215.1, GXYLT1, NPTX1, FYTTD1, FAM171A1,
NUP50, ANTXR2, EPAS1, PAIP1, GAPVD1, SCRT1, TENM4, TNKS2, CREG2, ATG7, VPS26B, FEM1C, PGRMC2, TFAP2B, FZD3, PAN2, TMEM86A, NFIC, LHX1, TARBP1, AMOTL2, EIF2S1, FAM110B, NAGPA, NUMB,
HSPA13, OSBPL2, PP13439, CLPTM1L, KCNH5, DLEU1, SPATA13, NOP9, MTCH2, POLR3G, CXADR, ATXN1L, KCNJ13, CCDC144A, TP53INP2, ZFP36L2, UNC5D, FAM13A, TEAD1, VSIR, UNKL, BORCS7, SLC44A2, YWHAE, CENPP,
MEF2D, TNS1, KLHL18, SLC6A6, EFNB2, FAT3, RAVER2, FOXRED2, SLC33A1, ELL, FBXO27, CHMP2B, DCX, CCSER1, VCL, ERBB4, STOX2, KIAA0087, KPNA3, PPP3CA, PDE7B, NR4A3, TRIO, H6PD, RHOJ,
SCN9A, ADGRL1, CBFA2T3, ZC3H6, PHF21B, RHOBTB1, MACIR, CEP41, PCDH8, EIF3J, RFTN1, KLF13, ADGRL3, SNAP23, PCMT1, MYO1C, KTN1, TAF4B, PLXNA3, USP13, MAP1B, SCUBE3, SH3BGRL3, NRN1, DMXL1,
FBXO42, C8orf44-SGK3, POU4F1, ADAMTS18, IGF1R, KCTD7, ESYT1, KIF26A, S1PR1, GK, IKZF3, CCDC88A, DAB2IP, TP73, OSBPL10, PAIP2, USP15, INIP, NCKAP1, LGI1, FBXO33, SSH1, PIK3R1, RIMS3, ILRUN,
CAMKK2, GABRB1, DENR, CADM1, BRMS1L, NT5DC3, GCC1, BPNT2, VPS53, LINC02453, CCND3, GPR22, SGK3, EEA1, GLB1L, RICTOR, NAMPT, ZFAND4, YWHAG, ZMAT4, CACNA2D1, HDAC9, ARL4C, NYAP2, PCDH10,
CDC73, PKN2, RDX, DUSP22, ARID4A, CCNJ, USP6, DOCK4, FOXN3, CLIC5, SLC8A1, MAPRE1, EGR3, PYGO2, TAPT1, FLJ00388, SYNGR2, GPRASP2, RALGPS2, DMRT3, CEP85L, CLOCK, SPIN3, PREPL, OGFRL1,
NKAPL, SNX22, LSM14A, MLLT1, SLITRK4, PHAF1, COG3, AGO3, TSPAN14, PBX2, UBE2K, BCL2L13, IRS4, CBARP, ATOH8, CCDC92, GRIK4, NHS, AGMAT, KCNC3, IGDCC3, SETD7, FUT9, RAD51, FAM222B,
ZNRF1, ADAM19, BNIP3, MED14, RARG, TMED2, TCF19, CERS2, CHAMP1, FYCO1, ADD3, CALCR, SLC35A2, DRGX, UBE2W, ARHGAP29, PRKACA, MGAT5, SLC30A9, PPP4R2, IGSF3, RTL6, RAB11FIP5, LIMS1, TMEM218,
LRIG2, SMCR8, USP6NL, PRR3, KDELR1, TSPAN9, CELF1, FBXL4, ATP8A1, REEP1, GCNT4, CTTN, AHCYL1, EBF1, SOS1, TMEM145, FOXO3, SBDS, ARCN1, KLHDC10, PRR11, MAN1A2, PTPRG, KCNJ6, FAM168A,
ARHGDIA, DR1, CBX2, CSRNP3, PHF12, VLDLR, ZBTB7A, RAC1, NF1, RAB9B, FGD4, ZNF398, RAD23B, DNAL1, LDLRAP1, CCNY, BICD1, STAM2, TOX3, FOSL2, CROT, SMAD7, AREL1, MIGA1, LCOR,
NUP37, MCTP2, FAM53C, FST, PDZD8, SLC35B4, TOX, S1PR2, PIAS1, LMTK1, RAB10, DOCK9, PPP1R11, FRMD4A, MBNL2, CEP83, L1CAM, NUAK1, MISP, CC2D2B, PAN3, F13A1, ARID3A, PGAP4, FLOT1,
EVI5, FGF9, ELL2, NUFIP2, DOK4, CHMP1B, OTUD6B, RGS17, GJA3, GNAQ, ZBTB20, SLFN12, JADE2, ADK, CDK1, TAOK1, ETF1, MAP4K2, WHR1, FNBP1, ESRRG, SNX17, ATP9A, GRB2, DCUN1D1,
MPP1, TTBK2, SPTSSB, BCL2, CFL1, MAF, SLC30A7, SRSF6, ASTN1, SP3, ELMO1, CASTOR2, NDRG1, ARID2, PLCE1, TMEM50B, HYCC2, MAK, MTURN, SPATS2L, RABIF, LRP10, LMOD1, YES1, SLC7A14,
MRTFB, PAX6, ISL1, VGLL3, ACVR1, ZNF697, TNPO1, DAB1, CYLD, DDI2, GTPBP1, RPH3A, LHX3, FNDC3B, PDGFRA, TNRC6A, ZC2HC1C, PHF13, FMR1, TRABD2B, UBE2D4, RAB3GAP2, REPS2, PCNX1, INTS6,
TOX2, TPD52, MARCHF3, PTGR3, PTPRN2, ELAPOR2, MAGI1, MOB1B, SLC2A8, ANP32B, ELAVL2, CNIH4, PTCHD1, CREB1, NSG2, LPP, POLH, TAF15, PDXDC1, TIAM1, AEBP2, SCN2A, DGCR2, PANK3, KCNJ14,
GPR6, SCML4, PPIL1, CADM2, NCALD, KDM6A, ZBTB40, KIF19, SHC4, CAMSAP2, ZFC3H1, DHX36, SLCO3A1, LMTK2, RETREG1, KIF5A, KLHL2, SYNE2, ETNK2

Predicted targets whose best site is 7mer-m8 (313):
PMEPA1 BTBD3 FLJ20373 FAM81A ELMO2 INA NANOS1 CHMP4A CDYL2 SLC24A4 ZFHX4 FCMR TGFBR1 CPEB4 IGSF11 ATP2B4 SALL4 GRAMD2A RAP1GAP2 TPT1 CYGB MT1H CBX6 PGAP1 CAPNS1
PCDH11Y SIAH3 RYK PARD3B SEC14L2 PHACTR4 TBX15 COL4A6 HCN4 TLL1 MAST3 CTSB UMAD1 STMN2 ATPAF1 SHOX2 CLVS2 GNA13 BICRAL EZR RSF1 SNX29 PGGT1B C1orf210 MTMR12
CNN3 RNF152 JMJD6 SLC12A6 TMEM163 MBLAC2 CEP170 PAK1 MITF NUDT3 COXFA4L2 ACVR2A SCYL3 GPM6A SH3BP5 TACC1 MT1E PDE6C PCDH17 TCF4 CREBRF CLASP2 KLHDC2 AJAP1 TBC1D4
UNC79 SLC10A7 BDH1 MBNL1 ATG9A PTPRQ RBM20 AP2B1 TPM1 CPSF6 ENSG00000241489 RAB27A KCTD16 CTDSP1 CBX5 PDLIM7 GABPB2 DDIT3 PPP1R12C MT2A DEXI FOXP1 AZIN1 CDC42BPB ARHGAP24
SEPTIN11 XIAP E2F5 CLCN5 CELSR2 AS3MT MTOR ITPR2 NECTIN1 CCDC88C NHLH2 KRAS TLN1 MYO16 SLC12A5 MAP4K4 EEF1E1 NETO2 CACNB1 RDH10 RNF217 PPP4R3A GGA2 TPRG1 VAT1L
SLAIN2 EPB41L3 CEP97 FADS3 GNA11 SLC25A42 SUSD1 SLC46A1 KMT2A GPM6B ST7 OVOL1 ZDHHC17 TBX5 GINM1 BASP1 RAP2B LNX2 TRAM2 PDK1 PTPN9 MSN TM9SF4 STX10 TSKU
TRPM3 RAB35 PDE8B MAP3K2 JAZF1 CPLX3 SLC26A4 CDK13 UBE2G1 COA4 LCP1 LRP6 NAV3 LDB2 JPT2 SHC1 TSC22D3 ASH1L VSIG10 TPM2 RITA1 KIF5B NACC1 CSNK1D RIMKLA
NCAM2 CUL4A GRM7 MT1G LDB1 JMJD1C ZNF585A KCNK5 UNC13B ATF7IP LRIG1 PLAGL1 INTU B3GALT2 NOVA1 ZNF449 TMEM178B ARID5B FTCDNL1 PLXDC2 SELENOI FRMPD4 TBC1D22B PAK3 CCNG2
SPSB1 IRS1 AIFM3 EXT1 USF3 FOXP2 HOMER1 PAPPA CABLES1 SSC4D SNX16 PPP3R1 BHLHE22 ST3GAL3 FYN RIMS4 SLC25A25 PAK2 ARHGAP19-SLIT1 AVIL SLC16A13 SLC16A7 FAF2 PIK3C2A DCAF10
ZEB1 PAQR8 RLIM COBL MIER2 WIPI2 FBXO32 PRRG1 ARSJ SS18 TNIK FOXO4 MAGI3 ONECUT3 TMBIM6 LDLRAD4 SEMA6A KCNN3 CTNND1 ZNF322 TMX1 CSRNP1 HOXA5 ARL4D PCLO
SEC62 TWIST1 PRRX1 PLPBP ERC2 GRM5 STN1 SAMD12 ADAM23 TRIM44 CACNA1C ATXN1 ONECUT2 NAA50 INSIG2 BRINP2 ABCA1 SACK1F PITPNM3 ALK MAB21L2 MAP2K1 NPAS3 PAX5 MAPK1IP1L
AP4E1 STARD7 GFRA1 VAT1 MTMR3 ATXN3 HSPA2 SPPL2A DERL2 SLC35E4 EFNA1 COL9A1 BSDC1 SLC35E2B MCMBP BCR CNOT6L MACO1 CDK5R2 INPP5A OXSR1 TRIM9 CACNA1G EDEM1 RNF169
ZSCAN25 RASSF8 HHIP GPRC5C ALDH6A1 MTF1 GAP43 OR51E2 MFHAS1 ARPP19 GRID2 ABAT PPM1F

Predicted targets whose best site is 8mer (311):
ZIC3, EPHA3, BRPF3, FAM216A, SPEN, GRHL2, CELSR1, PEX5L, PRKAR1A, CAMK4, TRIB3, SCARB1, FN1, NDNF, MAP3K3, FRS2, GPR135, SLC25A1, GRID1, PLOD2, RPL36A-HNRNPH2, RALGPS1, SLC61A1, AHR, RAPGEF4,
FHL1, CDH7, DLGAP2, NEXMIF, NSG1, CHST1, GCNT1, SNX30, LUZP1, GRIA1, XKR4, STK35, PLEKHM1, ZCCHC3, SLC35A1, ASPNAT, TMEM198, IGF2BP1, SPRING1, SLC22A5, GNG12, KLHL7, PRDM16, DCUN1D3, TBR1,
KPNB1, RALB, CAMK2N1, BMP2K, SH3PXD2B, HTRA4, DPY19L3, ACTRT3, ARHGEF12, TFDP2, TMEM248, ABCA2, RGS2, SLC25A46, HDAC7, ADGRA2, SV2C, RAB3C, NOVA2, TRIM71, GAD2, BICD2, CACNA2D2, FBXO41, ZIC2,
MYRIP, SLIT3, TCF7L2, TMEM169, ZNF609, DHCR24, NUP62CL, SLC39A1, GPRIN3, NUS1, PET117, AP5M1, ITPR1, YIPF4, CDC42BPG, PCGF5, ZHX2, LRRC7, CASP2, ARPC5L, TBX1, CHST10, KDM5A, DLAT, FOXF2,
LRRC4, SLC7A2, SPAST, DAB2, KLHL38, ASPN, CREB3L2, SPECC1, ETV3, STK17B, RUNDC3B, CDK18, SLF2, DDAH1, TUT4, SLC18A3, LAS1L, ARHGAP6, WDR82, NLGN2, FREM1, APPL1, UPRT, IRF6, POU6F2,
TNS3, GDNF, SLC7A8, ZHX1, VANGL2, TBL1X, PPP1R9B, EVI5L, GJC1, GNAI3, SPIN1, MYO5B, LRCH2, NPTX2, DNAAF9, CCDC50, SLC38A4, FARP1, CNNM3, PLPPR4, DSG2, SLC29A3, TRIM56, SLC10A3, SAR1B,
SDC2, MED1, SESN3, EPB41L4B, SH3KBP1, MORF4L1, HOOK3, LIPG, PRIMA1, SEZ6L, PSME4, GRIN2B, ADCY6, TTPAL, COL13A1, GAN, ACVR2B, LAMC1, ANKRD27, MMAB, STMND1, SLC26A9, CPSF7, ARFGEF3, BRWD3,
GID4, NDST1, RPS6KA6, GPHN, SLC1A1, PLCB4, SORT1, HBP1, RAB8B, FBXW11, KLF3, PRRT3, ANKIB1, SERINC5, NEUROD4, SLC9A2, ZBTB41, CMTM7, SLC22A23, NTN4, MRAS, SPRY3, MAP2K3, EBF3, PPM1L,
NIPBL, IGSF6, DDHD1, MTDH, SGMS2, CYRIB, GNE, REV1, SIN3B, ZFAND5, C2orf72, KIAA0513, FRMD5, STC2, CDH20, GALNT2, LMTK3, GPRC5A, NIPA1, ST6GALNAC3, GLE1, WNK2, MORF4L2, PURA, DOCK1,
B4GALNT1, ERG, CRISPLD1, CRKL, POU2F3, STK17A, OGDH, RNF183, SLC16A9, EDNRA, PTGER3, ERLIN1, AGO4, CCNG1, CELF2, SLC6A9, ZC3H12C, KAT7, RHPN2, PRKCE, PTP4A1, HBEGF, FEM1B, GPRC5B, FOXK2,
PIK3CA, PROK2, DEPTOR, CPEB1, RNF139, OGT, UNC13C, CACNB4, SOCS7, VAMP3, DENND2C, TTYH3, MECOM, CHIC1, EIF5, CEP170B, IPO9, RBM48, TM4SF18, RER1, PHF20L1, COL25A1, NHLRC3, ANKRD52, CD164,
LRRC3, ZFP36L1, KCTD2, FOXO1, ABI2, ZNF704, PLPPR2, AK3, TMEM170B, ATG16L1, FOXQ1, GATA6, NEK7, EOMES, SRPK2, ADGRB3, RAB23, BRWD1, DTL, CBLN3, GRK6, PHIP, DEPDC1, UCK2, ZNF496,
GPC3, HS3ST1, KLHL8, EIF4EBP2, MTSS1, POU2F2, MAL2, FAM117B, SOX6, C1GALT1, SOX5

microRNA family: miR-96-5p/1271-5p
